Organism: Candidozyma auris
Source: Gene Ontology annotations
Aspect: biological process
Evidence codes: IEA electronic annotation

Genes annotated directly: acts upstream of or within, IEA (4):
B9J08_002203, B9J08_002608, B9J08_004241, B9J08_004339

GO term: mitotic actomyosin contractile ring contraction
Any actomyosin contractile ring contraction that is involved in mitotic cell cycle.
Identifier: GO:1902404
Synonyms: contractile ring contraction involved in cell cycle cytokinesis involved in mitotic cell cycle; cytokinesis, actomyosin ring contraction involved in mitotic cell cycle; mitotic actomyosin contractile ring constriction
Parent terms: is a actomyosin contractile ring contraction; is a mitotic cytokinetic process
